Organism: Aspergillus nidulans FGSC A4
Source: Gene Ontology annotations
Aspect: cellular component
Evidence codes: IEA electronic annotation

Genes annotated directly (2):
- ANIA_05720 (PQ loop repeat-containing G-protein coupled receptor gprJ): located in, IEA
- ANIA_10166 (PQ-loop repeat-containing protein): located in, IEA

Further genes annotated to more specific terms (81):
ams1 ANIA_00015 ANIA_00110 ANIA_00201 ANIA_00225 ANIA_00301 ANIA_00471 ANIA_00890 ANIA_00953 ANIA_01211 ANIA_01240 ANIA_01335 ANIA_01423 ANIA_01545 ANIA_01576 ANIA_01766 ANIA_02053 ANIA_02070 ANIA_02288 ANIA_02531 ANIA_02679 ANIA_02876 ANIA_02934 ANIA_03168 ANIA_03472
ANIA_03665 ANIA_03681 ANIA_03888 ANIA_03898 ANIA_04019 ANIA_04235 ANIA_04408 ANIA_04416 ANIA_04477 ANIA_04990 ANIA_05083 ANIA_05198 ANIA_05606 ANIA_05632 ANIA_05821 ANIA_05856 ANIA_05857 ANIA_05876 ANIA_06544 ANIA_06623 ANIA_06986 ANIA_07173 ANIA_07272 ANIA_07314 ANIA_07510
ANIA_07729 ANIA_07839 ANIA_07879 ANIA_08150 ANIA_08340 ANIA_08488 ANIA_08796 ANIA_09165 ANIA_10115 ANIA_10221 ANIA_10338 ANIA_10563 ANIA_10637 ANIA_10682 ANIA_10791 ANIA_10849 ANIA_11244 atg1 atg18 atg22-1 atg22-2 atg8 avaA hmt1 mch1
mon1 ncr1 schA vac8 vp16 yvc1

GO term: lytic vacuole membrane
The lipid bilayer surrounding a lytic vacuole and separating its contents from the cytoplasm of the cell.
Identifier: GO:0098852
Parent terms: is a vacuolar membrane; part of lytic vacuole
Child terms with annotated genes: fungal-type vacuole membrane (83)
